CTCF (CCCTC-binding factor) (part 6 of 18)
Homo sapiens, GTRD 20.06

Method: at least one ChIP-seq meta-cluster of the factor in the promoter, -1000 to +100 bp from the transcription start site

Bound genes, continued:
ENSG00000226330, ENSG00000226338, ENSG00000226340, ENSG00000226342, ENSG00000226352, ENSG00000226355, ENSG00000226356, ENSG00000226386, ENSG00000226389, ENSG00000226394, ENSG00000226396, ENSG00000226400, ENSG00000226405, ENSG00000226410, ENSG00000226415, ENSG00000226419, ENSG00000226420, ENSG00000226425, ENSG00000226427, ENSG00000226432, ENSG00000226435, ENSG00000226440, ENSG00000226441, ENSG00000226443, ENSG00000226445,
ENSG00000226465, ENSG00000226472, ENSG00000226477, ENSG00000226486, ENSG00000226507, ENSG00000226509, ENSG00000226510, ENSG00000226515, ENSG00000226519, ENSG00000226520, ENSG00000226521, ENSG00000226523, ENSG00000226535, ENSG00000226536, ENSG00000226549, ENSG00000226553, ENSG00000226554, ENSG00000226557, ENSG00000226564, ENSG00000226565, ENSG00000226570, ENSG00000226580, ENSG00000226592, ENSG00000226595, ENSG00000226608,
ENSG00000226641, ENSG00000226644, ENSG00000226652, ENSG00000226659, ENSG00000226664, ENSG00000226668, ENSG00000226670, ENSG00000226683, ENSG00000226693, ENSG00000226695, ENSG00000226702, ENSG00000226703, ENSG00000226747, ENSG00000226756, ENSG00000226766, ENSG00000226767, ENSG00000226773, ENSG00000226779, ENSG00000226781, ENSG00000226783, ENSG00000226801, ENSG00000226803, ENSG00000226808, ENSG00000226818, ENSG00000226819,
ENSG00000226822, ENSG00000226825, ENSG00000226838, ENSG00000226840, ENSG00000226853, ENSG00000226856, ENSG00000226859, ENSG00000226862, ENSG00000226864, ENSG00000226875, ENSG00000226881, ENSG00000226886, ENSG00000226900, ENSG00000226912, ENSG00000226938, ENSG00000226942, ENSG00000226944, ENSG00000226945, ENSG00000226952, ENSG00000226954, ENSG00000226962, ENSG00000226964, ENSG00000226965, ENSG00000226967, ENSG00000226968,
ENSG00000226972, ENSG00000226973, ENSG00000226976, ENSG00000226977, ENSG00000226981, ENSG00000226986, ENSG00000226987, ENSG00000226999, ENSG00000227002, ENSG00000227008, ENSG00000227009, ENSG00000227014, ENSG00000227018, ENSG00000227028, ENSG00000227036, ENSG00000227038, ENSG00000227054, ENSG00000227055, ENSG00000227062, ENSG00000227063, ENSG00000227068, ENSG00000227069, ENSG00000227072, ENSG00000227073, ENSG00000227078,
ENSG00000227080, ENSG00000227081, ENSG00000227087, ENSG00000227088, ENSG00000227097, ENSG00000227110, ENSG00000227120, ENSG00000227121, ENSG00000227135, ENSG00000227138, ENSG00000227141, ENSG00000227154, ENSG00000227159, ENSG00000227160, ENSG00000227163, ENSG00000227175, ENSG00000227176, ENSG00000227177, ENSG00000227180, ENSG00000227181, ENSG00000227195, ENSG00000227198, ENSG00000227201, ENSG00000227203, ENSG00000227205,
ENSG00000227212, ENSG00000227224, ENSG00000227227, ENSG00000227236, ENSG00000227241, ENSG00000227242, ENSG00000227243, ENSG00000227245, ENSG00000227247, ENSG00000227254, ENSG00000227262, ENSG00000227295, ENSG00000227304, ENSG00000227313, ENSG00000227330, ENSG00000227358, ENSG00000227363, ENSG00000227368, ENSG00000227370, ENSG00000227376, ENSG00000227379, ENSG00000227383, ENSG00000227391, ENSG00000227397, ENSG00000227398,
ENSG00000227406, ENSG00000227417, ENSG00000227432, ENSG00000227434, ENSG00000227438, ENSG00000227454, ENSG00000227465, ENSG00000227468, ENSG00000227482, ENSG00000227486, ENSG00000227487, ENSG00000227491, ENSG00000227492, ENSG00000227495, ENSG00000227497, ENSG00000227499, ENSG00000227505, ENSG00000227508, ENSG00000227515, ENSG00000227537, ENSG00000227540, ENSG00000227543, ENSG00000227556, ENSG00000227573, ENSG00000227585,
ENSG00000227589, ENSG00000227590, ENSG00000227604, ENSG00000227610, ENSG00000227615, ENSG00000227616, ENSG00000227621, ENSG00000227623, ENSG00000227624, ENSG00000227625, ENSG00000227634, ENSG00000227653, ENSG00000227660, ENSG00000227671, ENSG00000227682, ENSG00000227685, ENSG00000227702, ENSG00000227709, ENSG00000227710, ENSG00000227711, ENSG00000227713, ENSG00000227722, ENSG00000227728, ENSG00000227738, ENSG00000227742,
ENSG00000227753, ENSG00000227755, ENSG00000227758, ENSG00000227766, ENSG00000227773, ENSG00000227775, ENSG00000227776, ENSG00000227785, ENSG00000227790, ENSG00000227799, ENSG00000227803, ENSG00000227813, ENSG00000227817, ENSG00000227832, ENSG00000227835, ENSG00000227836, ENSG00000227838, ENSG00000227840, ENSG00000227842, ENSG00000227845, ENSG00000227852, ENSG00000227854, ENSG00000227857, ENSG00000227862, ENSG00000227882,
ENSG00000227893, ENSG00000227907, ENSG00000227910, ENSG00000227919, ENSG00000227925, ENSG00000227934, ENSG00000227938, ENSG00000227945, ENSG00000227946, ENSG00000227952, ENSG00000227953, ENSG00000227959, ENSG00000227962, ENSG00000227968, ENSG00000227969, ENSG00000227971, ENSG00000227986, ENSG00000227988, ENSG00000228014, ENSG00000228015, ENSG00000228019, ENSG00000228020, ENSG00000228027, ENSG00000228036, ENSG00000228037,
ENSG00000228043, ENSG00000228044, ENSG00000228050, ENSG00000228055, ENSG00000228056, ENSG00000228065, ENSG00000228067, ENSG00000228074, ENSG00000228076, ENSG00000228081, ENSG00000228082, ENSG00000228085, ENSG00000228089, ENSG00000228095, ENSG00000228108, ENSG00000228111, ENSG00000228112, ENSG00000228118, ENSG00000228122, ENSG00000228132, ENSG00000228134, ENSG00000228141, ENSG00000228143, ENSG00000228146, ENSG00000228158,
ENSG00000228161, ENSG00000228167, ENSG00000228174, ENSG00000228175, ENSG00000228181, ENSG00000228184, ENSG00000228191, ENSG00000228195, ENSG00000228196, ENSG00000228201, ENSG00000228209, ENSG00000228211, ENSG00000228215, ENSG00000228218, ENSG00000228231, ENSG00000228238, ENSG00000228242, ENSG00000228247, ENSG00000228252, ENSG00000228259, ENSG00000228261, ENSG00000228262, ENSG00000228265, ENSG00000228274, ENSG00000228275,
ENSG00000228283, ENSG00000228286, ENSG00000228288, ENSG00000228289, ENSG00000228291, ENSG00000228293, ENSG00000228295, ENSG00000228305, ENSG00000228318, ENSG00000228322, ENSG00000228323, ENSG00000228327, ENSG00000228330, ENSG00000228340, ENSG00000228348, ENSG00000228350, ENSG00000228352, ENSG00000228358, ENSG00000228364, ENSG00000228366, ENSG00000228372, ENSG00000228380, ENSG00000228393, ENSG00000228404, ENSG00000228407,
ENSG00000228415, ENSG00000228426, ENSG00000228430, ENSG00000228432, ENSG00000228445, ENSG00000228450, ENSG00000228459, ENSG00000228477, ENSG00000228481, ENSG00000228482, ENSG00000228485, ENSG00000228492, ENSG00000228499, ENSG00000228506, ENSG00000228507, ENSG00000228510, ENSG00000228512, ENSG00000228519, ENSG00000228525, ENSG00000228530, ENSG00000228536, ENSG00000228547, ENSG00000228548, ENSG00000228551, ENSG00000228572,
ENSG00000228585, ENSG00000228590, ENSG00000228600, ENSG00000228601, ENSG00000228611, ENSG00000228616, ENSG00000228620, ENSG00000228624, ENSG00000228626, ENSG00000228639, ENSG00000228657, ENSG00000228663, ENSG00000228667, ENSG00000228674, ENSG00000228681, ENSG00000228683, ENSG00000228685, ENSG00000228703, ENSG00000228709, ENSG00000228711, ENSG00000228721, ENSG00000228737, ENSG00000228751, ENSG00000228755, ENSG00000228757,
ENSG00000228770, ENSG00000228776, ENSG00000228782, ENSG00000228791, ENSG00000228798, ENSG00000228799, ENSG00000228801, ENSG00000228804, ENSG00000228806, ENSG00000228810, ENSG00000228814, ENSG00000228816, ENSG00000228823, ENSG00000228829, ENSG00000228835, ENSG00000228839, ENSG00000228847, ENSG00000228848, ENSG00000228860, ENSG00000228872, ENSG00000228897, ENSG00000228901, ENSG00000228903, ENSG00000228909, ENSG00000228917,
ENSG00000228918, ENSG00000228928, ENSG00000228933, ENSG00000228935, ENSG00000228948, ENSG00000228952, ENSG00000228953, ENSG00000228956, ENSG00000228957, ENSG00000228959, ENSG00000228962, ENSG00000228966, ENSG00000228974, ENSG00000228976, ENSG00000228998, ENSG00000229002, ENSG00000229007, ENSG00000229010, ENSG00000229013, ENSG00000229015, ENSG00000229017, ENSG00000229020, ENSG00000229023, ENSG00000229036, ENSG00000229046,
ENSG00000229048, ENSG00000229052, ENSG00000229067, ENSG00000229068, ENSG00000229081, ENSG00000229083, ENSG00000229086, ENSG00000229088, ENSG00000229092, ENSG00000229097, ENSG00000229101, ENSG00000229104, ENSG00000229106, ENSG00000229107, ENSG00000229112, ENSG00000229115, ENSG00000229119, ENSG00000229120, ENSG00000229122, ENSG00000229127, ENSG00000229131, ENSG00000229140, ENSG00000229143, ENSG00000229152, ENSG00000229155,
ENSG00000229161, ENSG00000229162, ENSG00000229167, ENSG00000229173, ENSG00000229182, ENSG00000229186, ENSG00000229190, ENSG00000229204, ENSG00000229207, ENSG00000229211, ENSG00000229217, ENSG00000229220, ENSG00000229226, ENSG00000229228, ENSG00000229237, ENSG00000229239, ENSG00000229241, ENSG00000229247, ENSG00000229249, ENSG00000229251, ENSG00000229254, ENSG00000229256, ENSG00000229259, ENSG00000229273, ENSG00000229276,
ENSG00000229281, ENSG00000229282, ENSG00000229288, ENSG00000229291, ENSG00000229294, ENSG00000229299, ENSG00000229303, ENSG00000229325, ENSG00000229331, ENSG00000229332, ENSG00000229334, ENSG00000229336, ENSG00000229338, ENSG00000229345, ENSG00000229357, ENSG00000229358, ENSG00000229360, ENSG00000229365, ENSG00000229367, ENSG00000229386, ENSG00000229388, ENSG00000229389, ENSG00000229390, ENSG00000229400, ENSG00000229401,
ENSG00000229407, ENSG00000229413, ENSG00000229421, ENSG00000229435, ENSG00000229437, ENSG00000229447, ENSG00000229455, ENSG00000229457, ENSG00000229462, ENSG00000229468, ENSG00000229473, ENSG00000229485, ENSG00000229486, ENSG00000229487, ENSG00000229492, ENSG00000229497, ENSG00000229498, ENSG00000229508, ENSG00000229511, ENSG00000229519, ENSG00000229520, ENSG00000229530, ENSG00000229539, ENSG00000229559, ENSG00000229560,
ENSG00000229582, ENSG00000229585, ENSG00000229590, ENSG00000229593, ENSG00000229598, ENSG00000229599, ENSG00000229608, ENSG00000229609, ENSG00000229625, ENSG00000229629, ENSG00000229647, ENSG00000229652, ENSG00000229658, ENSG00000229664, ENSG00000229666, ENSG00000229672, ENSG00000229682, ENSG00000229693, ENSG00000229694, ENSG00000229703, ENSG00000229704, ENSG00000229715, ENSG00000229716, ENSG00000229717, ENSG00000229723,
ENSG00000229738, ENSG00000229742, ENSG00000229744, ENSG00000229751, ENSG00000229754, ENSG00000229758, ENSG00000229761, ENSG00000229766, ENSG00000229782, ENSG00000229785, ENSG00000229786, ENSG00000229792, ENSG00000229814, ENSG00000229816, ENSG00000229830, ENSG00000229836, ENSG00000229849, ENSG00000229853, ENSG00000229857, ENSG00000229858, ENSG00000229862, ENSG00000229886, ENSG00000229892, ENSG00000229899, ENSG00000229900,
ENSG00000229910, ENSG00000229922, ENSG00000229927, ENSG00000229928, ENSG00000229931, ENSG00000229932, ENSG00000229944, ENSG00000229947, ENSG00000229948, ENSG00000229949, ENSG00000229961, ENSG00000229970, ENSG00000229976, ENSG00000229979, ENSG00000229988, ENSG00000229989, ENSG00000229992, ENSG00000229999, ENSG00000230005, ENSG00000230021, ENSG00000230022, ENSG00000230024, ENSG00000230026, ENSG00000230030, ENSG00000230035,
ENSG00000230037, ENSG00000230039, ENSG00000230043, ENSG00000230046, ENSG00000230051, ENSG00000230053, ENSG00000230056, ENSG00000230061, ENSG00000230067, ENSG00000230068, ENSG00000230084, ENSG00000230091, ENSG00000230092, ENSG00000230097, ENSG00000230098, ENSG00000230101, ENSG00000230104, ENSG00000230112, ENSG00000230118, ENSG00000230121, ENSG00000230122, ENSG00000230124, ENSG00000230137, ENSG00000230138, ENSG00000230140,
ENSG00000230142, ENSG00000230147, ENSG00000230154, ENSG00000230155, ENSG00000230156, ENSG00000230157, ENSG00000230160, ENSG00000230161, ENSG00000230165, ENSG00000230166, ENSG00000230170, ENSG00000230182, ENSG00000230183, ENSG00000230185, ENSG00000230187, ENSG00000230191, ENSG00000230198, ENSG00000230202, ENSG00000230204, ENSG00000230212, ENSG00000230216, ENSG00000230243, ENSG00000230244, ENSG00000230258, ENSG00000230267,
ENSG00000230276, ENSG00000230284, ENSG00000230289, ENSG00000230290, ENSG00000230294, ENSG00000230295, ENSG00000230299, ENSG00000230300, ENSG00000230310, ENSG00000230313, ENSG00000230322, ENSG00000230323, ENSG00000230328, ENSG00000230331, ENSG00000230337, ENSG00000230339, ENSG00000230372, ENSG00000230373, ENSG00000230385, ENSG00000230400, ENSG00000230415, ENSG00000230418, ENSG00000230427, ENSG00000230428, ENSG00000230433,
ENSG00000230434, ENSG00000230438, ENSG00000230450, ENSG00000230457, ENSG00000230459, ENSG00000230465, ENSG00000230477, ENSG00000230481, ENSG00000230482, ENSG00000230485, ENSG00000230492, ENSG00000230500, ENSG00000230501, ENSG00000230515, ENSG00000230521, ENSG00000230525, ENSG00000230526, ENSG00000230530, ENSG00000230535, ENSG00000230538, ENSG00000230546, ENSG00000230551, ENSG00000230555, ENSG00000230558, ENSG00000230564,
ENSG00000230565, ENSG00000230570, ENSG00000230571, ENSG00000230585, ENSG00000230593, ENSG00000230604, ENSG00000230607, ENSG00000230611, ENSG00000230612, ENSG00000230614, ENSG00000230617, ENSG00000230618, ENSG00000230626, ENSG00000230630, ENSG00000230634, ENSG00000230637, ENSG00000230639, ENSG00000230641, ENSG00000230647, ENSG00000230658, ENSG00000230661, ENSG00000230665, ENSG00000230681, ENSG00000230682, ENSG00000230690,
ENSG00000230695, ENSG00000230703, ENSG00000230710, ENSG00000230715, ENSG00000230718, ENSG00000230729, ENSG00000230731, ENSG00000230739, ENSG00000230757, ENSG00000230764, ENSG00000230777, ENSG00000230788, ENSG00000230789, ENSG00000230796, ENSG00000230807, ENSG00000230820, ENSG00000230828, ENSG00000230832, ENSG00000230833, ENSG00000230834, ENSG00000230849, ENSG00000230860, ENSG00000230863, ENSG00000230865, ENSG00000230866,
ENSG00000230882, ENSG00000230886, ENSG00000230899, ENSG00000230910, ENSG00000230911, ENSG00000230913, ENSG00000230914, ENSG00000230918, ENSG00000230929, ENSG00000230931, ENSG00000230932, ENSG00000230952, ENSG00000230953, ENSG00000230955, ENSG00000230956, ENSG00000230964, ENSG00000230980, ENSG00000230990, ENSG00000230992, ENSG00000230994, ENSG00000230997, ENSG00000231001, ENSG00000231004, ENSG00000231020, ENSG00000231027,
ENSG00000231031, ENSG00000231034, ENSG00000231060, ENSG00000231069, ENSG00000231070, ENSG00000231072, ENSG00000231079, ENSG00000231082, ENSG00000231084, ENSG00000231086, ENSG00000231095, ENSG00000231099, ENSG00000231100, ENSG00000231102, ENSG00000231113, ENSG00000231120, ENSG00000231123, ENSG00000231136, ENSG00000231137, ENSG00000231138, ENSG00000231139, ENSG00000231147, ENSG00000231150, ENSG00000231154, ENSG00000231160,
ENSG00000231162, ENSG00000231169, ENSG00000231170, ENSG00000231187, ENSG00000231188, ENSG00000231207, ENSG00000231208, ENSG00000231210, ENSG00000231222, ENSG00000231231, ENSG00000231234, ENSG00000231240, ENSG00000231243, ENSG00000231251, ENSG00000231261, ENSG00000231265, ENSG00000231276, ENSG00000231292, ENSG00000231294, ENSG00000231296, ENSG00000231300, ENSG00000231302, ENSG00000231304, ENSG00000231310, ENSG00000231313,
ENSG00000231328, ENSG00000231331, ENSG00000231335, ENSG00000231344, ENSG00000231345, ENSG00000231346, ENSG00000231362, ENSG00000231366, ENSG00000231369, ENSG00000231371, ENSG00000231376, ENSG00000231378, ENSG00000231386, ENSG00000231392, ENSG00000231395, ENSG00000231397, ENSG00000231398, ENSG00000231409, ENSG00000231414, ENSG00000231417, ENSG00000231424, ENSG00000231441, ENSG00000231445, ENSG00000231454, ENSG00000231461,
ENSG00000231466, ENSG00000231467, ENSG00000231470, ENSG00000231480, ENSG00000231503, ENSG00000231512, ENSG00000231516, ENSG00000231523, ENSG00000231525, ENSG00000231529, ENSG00000231531, ENSG00000231534, ENSG00000231536, ENSG00000231544, ENSG00000231546, ENSG00000231547, ENSG00000231565, ENSG00000231566, ENSG00000231569, ENSG00000231579, ENSG00000231584, ENSG00000231588, ENSG00000231593, ENSG00000231599, ENSG00000231600,
ENSG00000231625, ENSG00000231643, ENSG00000231648, ENSG00000231655, ENSG00000231668, ENSG00000231675, ENSG00000231684, ENSG00000231697, ENSG00000231700, ENSG00000231702, ENSG00000231703, ENSG00000231711, ENSG00000231712, ENSG00000231715, ENSG00000231726, ENSG00000231728, ENSG00000231741, ENSG00000231743, ENSG00000231744, ENSG00000231747, ENSG00000231755, ENSG00000231758, ENSG00000231762, ENSG00000231764, ENSG00000231770,
ENSG00000231793, ENSG00000231799, ENSG00000231801, ENSG00000231802, ENSG00000231808, ENSG00000231822, ENSG00000231827, ENSG00000231840, ENSG00000231841, ENSG00000231855, ENSG00000231856, ENSG00000231875, ENSG00000231878, ENSG00000231881, ENSG00000231884, ENSG00000231905, ENSG00000231906, ENSG00000231907, ENSG00000231909, ENSG00000231916, ENSG00000231920, ENSG00000231923, ENSG00000231933, ENSG00000231937, ENSG00000231942,
ENSG00000231961, ENSG00000231976, ENSG00000231980, ENSG00000231991, ENSG00000231996, ENSG00000232022, ENSG00000232027, ENSG00000232044, ENSG00000232046, ENSG00000232057, ENSG00000232059, ENSG00000232065, ENSG00000232073, ENSG00000232080, ENSG00000232081, ENSG00000232090, ENSG00000232091, ENSG00000232096, ENSG00000232098, ENSG00000232101, ENSG00000232104, ENSG00000232105, ENSG00000232111, ENSG00000232114, ENSG00000232115,
ENSG00000232117, ENSG00000232118, ENSG00000232121, ENSG00000232135, ENSG00000232136, ENSG00000232142, ENSG00000232161, ENSG00000232162, ENSG00000232167, ENSG00000232174, ENSG00000232175, ENSG00000232185, ENSG00000232196, ENSG00000232200, ENSG00000232202, ENSG00000232203, ENSG00000232204, ENSG00000232212, ENSG00000232218, ENSG00000232228, ENSG00000232229, ENSG00000232230, ENSG00000232238, ENSG00000232241, ENSG00000232249,
ENSG00000232259, ENSG00000232260, ENSG00000232265, ENSG00000232273, ENSG00000232281, ENSG00000232298, ENSG00000232314, ENSG00000232332, ENSG00000232334, ENSG00000232342, ENSG00000232350, ENSG00000232352, ENSG00000232354, ENSG00000232355, ENSG00000232369, ENSG00000232370, ENSG00000232375, ENSG00000232378, ENSG00000232380, ENSG00000232389, ENSG00000232406, ENSG00000232407, ENSG00000232412, ENSG00000232418, ENSG00000232422,
ENSG00000232437, ENSG00000232445, ENSG00000232455, ENSG00000232457, ENSG00000232460, ENSG00000232467, ENSG00000232474, ENSG00000232480, ENSG00000232482, ENSG00000232486, ENSG00000232487, ENSG00000232491, ENSG00000232492, ENSG00000232493, ENSG00000232494, ENSG00000232497, ENSG00000232503, ENSG00000232504, ENSG00000232508, ENSG00000232515, ENSG00000232518, ENSG00000232525, ENSG00000232532, ENSG00000232542, ENSG00000232546,
ENSG00000232549, ENSG00000232553, ENSG00000232554, ENSG00000232559, ENSG00000232576, ENSG00000232595, ENSG00000232599, ENSG00000232600, ENSG00000232603, ENSG00000232605, ENSG00000232606, ENSG00000232610, ENSG00000232624, ENSG00000232627, ENSG00000232630, ENSG00000232633, ENSG00000232646, ENSG00000232654, ENSG00000232658, ENSG00000232668, ENSG00000232675, ENSG00000232696, ENSG00000232702, ENSG00000232706, ENSG00000232713,
ENSG00000232718, ENSG00000232722, ENSG00000232725, ENSG00000232727, ENSG00000232735, ENSG00000232736, ENSG00000232739, ENSG00000232743, ENSG00000232750, ENSG00000232756, ENSG00000232783, ENSG00000232788, ENSG00000232789, ENSG00000232791, ENSG00000232799, ENSG00000232805, ENSG00000232807, ENSG00000232809, ENSG00000232813, ENSG00000232815, ENSG00000232824, ENSG00000232830, ENSG00000232834, ENSG00000232835, ENSG00000232848,
ENSG00000232849, ENSG00000232851, ENSG00000232855, ENSG00000232857, ENSG00000232874, ENSG00000232875, ENSG00000232879, ENSG00000232882, ENSG00000232885, ENSG00000232887, ENSG00000232894, ENSG00000232896, ENSG00000232897, ENSG00000232903, ENSG00000232908, ENSG00000232909, ENSG00000232912, ENSG00000232917, ENSG00000232925, ENSG00000232943, ENSG00000232946, ENSG00000232947, ENSG00000232953, ENSG00000232958, ENSG00000232959,
ENSG00000232963, ENSG00000232979, ENSG00000232983, ENSG00000232989, ENSG00000232994, ENSG00000232999, ENSG00000233008, ENSG00000233010, ENSG00000233013, ENSG00000233018, ENSG00000233020, ENSG00000233021, ENSG00000233028, ENSG00000233036, ENSG00000233038, ENSG00000233040, ENSG00000233044, ENSG00000233047, ENSG00000233055, ENSG00000233058, ENSG00000233063, ENSG00000233070, ENSG00000233073, ENSG00000233081, ENSG00000233098,
ENSG00000233105, ENSG00000233108, ENSG00000233109, ENSG00000233111, ENSG00000233117, ENSG00000233129, ENSG00000233133, ENSG00000233170, ENSG00000233183, ENSG00000233189, ENSG00000233197, ENSG00000233203, ENSG00000233211, ENSG00000233213, ENSG00000233216, ENSG00000233225, ENSG00000233235, ENSG00000233236, ENSG00000233246, ENSG00000233247, ENSG00000233255, ENSG00000233268, ENSG00000233270, ENSG00000233272, ENSG00000233275,
ENSG00000233278, ENSG00000233292, ENSG00000233297, ENSG00000233299, ENSG00000233304, ENSG00000233313, ENSG00000233327, ENSG00000233328, ENSG00000233333, ENSG00000233347, ENSG00000233352, ENSG00000233357, ENSG00000233366, ENSG00000233367, ENSG00000233387, ENSG00000233396, ENSG00000233402, ENSG00000233403, ENSG00000233410, ENSG00000233437, ENSG00000233438, ENSG00000233440, ENSG00000233444, ENSG00000233447, ENSG00000233454,
ENSG00000233455, ENSG00000233456, ENSG00000233457, ENSG00000233460, ENSG00000233480, ENSG00000233482, ENSG00000233483, ENSG00000233487, ENSG00000233491, ENSG00000233492, ENSG00000233499, ENSG00000233509, ENSG00000233511, ENSG00000233524, ENSG00000233526, ENSG00000233528, ENSG00000233529, ENSG00000233531, ENSG00000233537, ENSG00000233541, ENSG00000233542, ENSG00000233545, ENSG00000233547, ENSG00000233551, ENSG00000233565,
ENSG00000233575, ENSG00000233576, ENSG00000233578, ENSG00000233581, ENSG00000233588, ENSG00000233609, ENSG00000233639, ENSG00000233643, ENSG00000233644, ENSG00000233648, ENSG00000233656, ENSG00000233659, ENSG00000233661, ENSG00000233665, ENSG00000233672, ENSG00000233673, ENSG00000233674, ENSG00000233684, ENSG00000233691, ENSG00000233695, ENSG00000233703, ENSG00000233705, ENSG00000233708, ENSG00000233712, ENSG00000233713,
ENSG00000233716, ENSG00000233717, ENSG00000233720, ENSG00000233723, ENSG00000233730, ENSG00000233733, ENSG00000233737, ENSG00000233747, ENSG00000233751, ENSG00000233766, ENSG00000233778, ENSG00000233792, ENSG00000233797, ENSG00000233806, ENSG00000233810, ENSG00000233820, ENSG00000233821, ENSG00000233825, ENSG00000233827, ENSG00000233830, ENSG00000233832, ENSG00000233833, ENSG00000233836, ENSG00000233846, ENSG00000233847,
ENSG00000233850, ENSG00000233851, ENSG00000233854, ENSG00000233858, ENSG00000233859, ENSG00000233860, ENSG00000233868, ENSG00000233871, ENSG00000233876, ENSG00000233877, ENSG00000233885, ENSG00000233891, ENSG00000233902, ENSG00000233908, ENSG00000233915, ENSG00000233918, ENSG00000233928, ENSG00000233929, ENSG00000233933, ENSG00000233937, ENSG00000233943, ENSG00000233963, ENSG00000233966, ENSG00000233971, ENSG00000233974,
ENSG00000233975, ENSG00000233979, ENSG00000233990, ENSG00000233996, ENSG00000233998, ENSG00000233999, ENSG00000234001, ENSG00000234004, ENSG00000234008, ENSG00000234016, ENSG00000234017, ENSG00000234025, ENSG00000234026, ENSG00000234036, ENSG00000234041, ENSG00000234043, ENSG00000234044, ENSG00000234060, ENSG00000234061, ENSG00000234062, ENSG00000234076, ENSG00000234091, ENSG00000234099, ENSG00000234102, ENSG00000234107,
ENSG00000234121, ENSG00000234122, ENSG00000234136, ENSG00000234142, ENSG00000234147, ENSG00000234168, ENSG00000234169, ENSG00000234174, ENSG00000234177, ENSG00000234192, ENSG00000234193, ENSG00000234204, ENSG00000234206, ENSG00000234219, ENSG00000234233, ENSG00000234261, ENSG00000234262, ENSG00000234265, ENSG00000234267, ENSG00000234268, ENSG00000234274, ENSG00000234279, ENSG00000234282, ENSG00000234283, ENSG00000234287,
ENSG00000234297, ENSG00000234304, ENSG00000234311, ENSG00000234315, ENSG00000234323, ENSG00000234332, ENSG00000234336, ENSG00000234340, ENSG00000234350, ENSG00000234352, ENSG00000234353, ENSG00000234356, ENSG00000234360, ENSG00000234373, ENSG00000234382, ENSG00000234383, ENSG00000234384, ENSG00000234393, ENSG00000234397, ENSG00000234398, ENSG00000234402, ENSG00000234419, ENSG00000234426, ENSG00000234436, ENSG00000234441,
ENSG00000234445, ENSG00000234446, ENSG00000234457, ENSG00000234460, ENSG00000234477, ENSG00000234478, ENSG00000234489, ENSG00000234494, ENSG00000234496, ENSG00000234500, ENSG00000234502, ENSG00000234509, ENSG00000234513, ENSG00000234515, ENSG00000234518, ENSG00000234522, ENSG00000234535, ENSG00000234548, ENSG00000234556, ENSG00000234564, ENSG00000234565, ENSG00000234567, ENSG00000234569, ENSG00000234571, ENSG00000234575,
ENSG00000234589, ENSG00000234595, ENSG00000234604, ENSG00000234607, ENSG00000234614, ENSG00000234617, ENSG00000234618, ENSG00000234620, ENSG00000234625, ENSG00000234626, ENSG00000234627, ENSG00000234629, ENSG00000234636, ENSG00000234644, ENSG00000234648, ENSG00000234658, ENSG00000234663, ENSG00000234664, ENSG00000234678, ENSG00000234680, ENSG00000234683, ENSG00000234685, ENSG00000234688, ENSG00000234689, ENSG00000234690,
ENSG00000234692, ENSG00000234695, ENSG00000234699, ENSG00000234703, ENSG00000234705, ENSG00000234713, ENSG00000234748, ENSG00000234761, ENSG00000234767, ENSG00000234770, ENSG00000234771, ENSG00000234772, ENSG00000234773, ENSG00000234775, ENSG00000234784, ENSG00000234789, ENSG00000234800, ENSG00000234811, ENSG00000234814, ENSG00000234816, ENSG00000234819, ENSG00000234832, ENSG00000234838, ENSG00000234863, ENSG00000234871,
ENSG00000234877, ENSG00000234881, ENSG00000234890, ENSG00000234895, ENSG00000234911, ENSG00000234922, ENSG00000234925, ENSG00000234927, ENSG00000234928, ENSG00000234932, ENSG00000234937, ENSG00000234961, ENSG00000234962, ENSG00000234964, ENSG00000234967, ENSG00000234983, ENSG00000234999, ENSG00000235009, ENSG00000235010, ENSG00000235013, ENSG00000235015, ENSG00000235020, ENSG00000235021, ENSG00000235032, ENSG00000235035,
ENSG00000235036, ENSG00000235042, ENSG00000235043, ENSG00000235044, ENSG00000235045, ENSG00000235050, ENSG00000235051, ENSG00000235052, ENSG00000235058, ENSG00000235060, ENSG00000235062, ENSG00000235064, ENSG00000235069, ENSG00000235072, ENSG00000235079, ENSG00000235082, ENSG00000235083, ENSG00000235084, ENSG00000235088, ENSG00000235090, ENSG00000235095, ENSG00000235101, ENSG00000235102, ENSG00000235105, ENSG00000235108,
ENSG00000235113, ENSG00000235115, ENSG00000235120, ENSG00000235121, ENSG00000235128, ENSG00000235141, ENSG00000235150, ENSG00000235151, ENSG00000235159, ENSG00000235166, ENSG00000235174, ENSG00000235181, ENSG00000235182, ENSG00000235186, ENSG00000235189, ENSG00000235190, ENSG00000235200, ENSG00000235205, ENSG00000235214, ENSG00000235218, ENSG00000235219, ENSG00000235232, ENSG00000235237, ENSG00000235238, ENSG00000235267
